# Regulation of Rho Protein Signal Transduction (GO:0035023)

Organism: Homo sapiens
Source: Enrichr library GO Biological Process 2026
Set type: genes annotated to a Gene Ontology biological process
Resource: http://www.geneontology.org/

Genes (84):
DLC1 STARD8 PRAG1 KCTD13 TNFAIP1 KCTD10 ARHGDIB ARHGAP30 CSNK1A1 ARHGDIA ARHGEF28 RIPOR2 ITGA3 RAF1 GPR55 ARHGEF3 NRP1 PKP4 COL3A1 OPHN1 ADGRG1 FERMT2 ERBB2 RTN4R ARHGEF2
EPS8L1 RIPOR1 ARRB1 SCAI TEK EPS8L2 FXR1 RALBP1 F11R RIT2 DOCK10 HEG1 MCF2L DOCK11 ABL1 CCR7 MYOC ARHGEF16 PDCD10 ARHGAP35 DOCK9 STARD13 APOA1 RASIP1 CCL19
DOCK8 EPS8 ARHGEF5 RAC1 SYNPO2 ABCA1 ARHGEF15 ABRA NET1 CCDC125 SYNPO2L EPS8L3 BCR FLCN GPR4 SEMA4D F2RL1 MYO9B CUL3 APOC3 F2R ABL2 LPAR1 ARHGEF18 KANK2
TAX1BP3 AKAP13 ROBO1 ARHGEF10 APOE DOCK7 PLXNB1 DOCK6 KANK1
